GO term: DNA/DNA annealing activity
Species: Escherichia coli K-12
Database: Gene Ontology annotations
Description: An activity that facilitates the formation of a complementary double-stranded DNA molecule.
Identifier: GO:1990814
Synonyms: DNA reannealing activity
Parent terms: is a single-stranded DNA binding; is a catalytic activity, acting on DNA; is a annealing activity
Aspect: molecular function
Evidence codes: IBA biological aspect of ancestor

Genes annotated directly (1):
- smf (protein Smf): enables, IBA
